Gene set: KCNA2
Species: Homo sapiens
Database: Harmonizome dataset Pathway Commons Protein-Protein Interactions
Description: potassium channel, voltage gated shaker related subfamily A, member 2. Potassium channels represent the most complex class of voltage-gated ion channels from both functional and structural standpoints. Their diverse functions include regulating neurotransmitter release, heart rate, insulin secretion, neuronal excitability, epithelial electrolyte transport, smooth muscle contraction, and cell volume. Four sequence-related potassium channel genes - shaker, shaw, shab, and shal - have been identified in Drosophila, and each has been shown to have human homolog(s). This gene encodes a member of the potassium channel, voltage-gated, shaker-related subfamily. This member contains six membrane-spanning domains with a shaker-type repeat in the fourth segment. It belongs to the delayed rectifier class, members of which allow nerve cells to efficiently repolarize following an action potential. The coding region of this gene is intronless, and the gene is clustered with genes KCNA3 and KCNA10 on chromosome 1. [provided by RefSeq, Jul 2008] (NCBI Entrez Gene Database, 3737)
Link: http://www.ncbi.nlm.nih.gov/gene/3737
Set type: interacting protein
Association: protein-protein associations from low-throughput or high-throughput protein-protein interaction data
Measurement: association by data aggregation

Genes (20):
- DLG4 (discs large MAGUK scaffold protein 4)
- CNTN1 (contactin 1)
- DLG1 (discs large MAGUK scaffold protein 1)
- PTK2B (protein tyrosine kinase 2 beta)
- CNTNAP2 (contactin associated protein 2)
- KCNA1 (potassium voltage-gated channel subfamily A member 1)
- RTN4 (reticulon 4)
- KCNA4 (potassium voltage-gated channel subfamily A member 4)
- CNTNAP1 (contactin associated protein 1)
- NEU1 (neuraminidase 1)
- KCNAB2 (potassium voltage-gated channel subfamily A regulatory beta subunit 2)
- FYN (FYN proto-oncogene, Src family tyrosine kinase)
- RHOA (ras homolog family member A)
- CNTN6 (contactin 6)
- KCNAB1 (potassium voltage-gated channel subfamily A regulatory beta subunit 1)
- KCNA5 (potassium voltage-gated channel subfamily A member 5)
- ETV1 (ETS variant transcription factor 1)
- KCNA3 (potassium voltage-gated channel subfamily A member 3)
- PTPRA (protein tyrosine phosphatase receptor type A)
- CTTN (cortactin)
